hsa-miR-9900
Homo sapiens, DIANA-TarBase v9

Targets supported by HITS-CLIP (11):
- BIRC6 (baculoviral IAP repeat containing 6)
- CANX (calnexin)
- ENSG00000260836
- GAPDH (glyceraldehyde-3-phosphate dehydrogenase)
- HMGXB3 (HMG-box containing 3)
- HSP90AB1 (heat shock protein 90 alpha family class B member 1)
- MARCHF6 (membrane associated ring-CH-type finger 6)
- RPL18A (ribosomal protein L18a)
- RPL37A (ribosomal protein L37a)
- RPS17 (ribosomal protein S17)
- ZNF451 (zinc finger protein 451)
